# Anemia, Diamond-Blackfan

Organism: Homo sapiens
Source: DisGeNET, curated associations
Class: Disease or Syndrome

Associated genes (30):
- GATA1 (GATA binding protein 1): score 0.70; GENOMICS_ENGLAND, ORPHANET; 6 papers
- RPS19 (ribosomal protein S19): score 0.70; CTD, GENOMICS_ENGLAND; 3 papers
- RPS24 (ribosomal protein S24): score 0.69; CLINGEN, GENOMICS_ENGLAND; 8 papers
- RPS17 (ribosomal protein S17): score 0.68; CTD, GENOMICS_ENGLAND; 2 papers
- ADA2 (adenosine deaminase 2): score 0.61; GENOMICS_ENGLAND, ORPHANET; 2 papers
- RPL15 (ribosomal protein L15): score 0.51; GENOMICS_ENGLAND, ORPHANET; 2 papers
- RPL26 (ribosomal protein L26): score 0.51; GENOMICS_ENGLAND, ORPHANET; 2 papers
- RPL27 (ribosomal protein L27): score 0.51; GENOMICS_ENGLAND, ORPHANET; 2 papers
- RPS27 (ribosomal protein S27): score 0.51; GENOMICS_ENGLAND, ORPHANET; 2 papers
- RPS29 (ribosomal protein S29): score 0.51; GENOMICS_ENGLAND, ORPHANET; 2 papers
- RPL5 (ribosomal protein L5): score 0.50; GENOMICS_ENGLAND; 3 papers
- RPL11 (ribosomal protein L11): score 0.50; GENOMICS_ENGLAND; 4 papers
- RPL18 (ribosomal protein L18): score 0.50; GENOMICS_ENGLAND, ORPHANET; 1 papers
- RPS28 (ribosomal protein S28): score 0.50; GENOMICS_ENGLAND, ORPHANET; 2 papers
- RPL35 (ribosomal protein L35): score 0.50; GENOMICS_ENGLAND, ORPHANET; 1 papers
- TSR2 (TSR2 ribosome maturation factor): score 0.50; GENOMICS_ENGLAND, ORPHANET; 2 papers
- RPL35A (ribosomal protein L35a): score 0.47; GENOMICS_ENGLAND; 2 papers
- RPS7 (ribosomal protein S7): score 0.45; GENOMICS_ENGLAND; 3 papers
- RPS26 (ribosomal protein S26): score 0.36; GENOMICS_ENGLAND; 4 papers
- EPO (erythropoietin): score 0.34; GENOMICS_ENGLAND; 1 papers
- RPS10 (ribosomal protein S10): score 0.33; GENOMICS_ENGLAND; 4 papers
- RPL9 (ribosomal protein L9): score 0.31; GENOMICS_ENGLAND; 2 papers
- RPL31 (ribosomal protein L31): score 0.31; GENOMICS_ENGLAND; 2 papers
- RPL13 (ribosomal protein L13): score 0.30; GENOMICS_ENGLAND; 1 papers
- RPL19 (ribosomal protein L19): score 0.30; GENOMICS_ENGLAND; 1 papers
- RPS15 (ribosomal protein S15): score 0.30; GENOMICS_ENGLAND; 1 papers
- RPS15A (ribosomal protein S15a): score 0.30; ORPHANET; 1 papers
- RPS27A (ribosomal protein S27a): score 0.30; GENOMICS_ENGLAND; 1 papers
- RPL23 (ribosomal protein L23): score 0.30; GENOMICS_ENGLAND; 1 papers
- RPL36 (ribosomal protein L36): score 0.30; GENOMICS_ENGLAND; 1 papers

UMLS: C1260899
